Organism: Dictyostelium discoideum
Source: Gene Ontology annotations
Aspect: molecular function
Evidence codes: IEA electronic annotation

Genes annotated directly: enables, IEA (4):
DDB_G0272230, DDB_G0283373, DDB_G0288849, DDB_G0283305

GO term: thiol oxidase activity
Catalysis of the reaction: 2 R'C(R)SH + O2 = R'C(R)S-S(R)CR' + 2 H2O2.
Identifier: GO:0016972
Parent terms: is a disulfide oxidoreductase activity; is a oxidoreductase activity, acting on a sulfur group of donors, oxygen as acceptor
Child terms with annotated genes: flavin-dependent sulfhydryl oxidase activity (1)
